Transcription factor: ZNF630 (zinc finger protein 630)
Species: Homo sapiens
Database: ChEA3, GTEx co-expression library
Content: the 300 genes whose expression follows the factor's most closely across GTEx samples

Co-expressed genes (300):
TRMT10B, ZSCAN26, RNASEH2C, ZNF785, TRIM52, TAPT1-AS1, ZNF182, RAD52, MPHOSPH8, LINC02102, LINC01278, ZNF493, NPFF, ZBED8, E2F5, ZNF250, ZNF615, KLF3-AS1, WDSUB1, ZNF512, ZNF767P, TBCK, INPP5B, ZNF718, ZNF780B,
ZEB1-AS1, KRABD4, RAD51-AS1, ING4, LINC00115, EMSY, AIP, CGGBP1, RBM10, PARP16, HEMK2, MUS81, ACBD6, HSD17B1, ZNF248, ZNF862, CCDC102A, ZNF559, PMS2P3, CCNI, ZKSCAN7, BTN2A1, ZNF83, ZNF514, ZNF347,
NSD3, PSPN, CTBP2, MTCH2, SNURF, METTL4, TMSB15B, THAP3, TUBD1, ZNF227, MED22, KIN, RNASEL, PRR14, RCBTB2, MSANTD2, PUF60, MIR100HG, ZNF558, CAPN10-DT, CTU1, MIR4453HG, SNORD124, ING3, ZNF14,
MICA, TTC28-AS1, ZNF781, CACTIN-AS1, CROCCP3, ZNF443, C17orf67, KIAA1614, SLC71A3P, DFFB, ZNF841, MED17, ZNF140, CLK1, GFOD3P, RBM12B, SLC35E2B, CRELD1, ZNF32-AS1, ANKRD49, SNRNP48, PRANCR, RPL32P3, CNPY4, HLA-F-AS1,
ZNF816, ZNF506, AP4B1-AS1, TMEM92-AS1, ZNF471, MIR497HG, ZNF252P-AS1, MAX, TIGD7, ZNF211, PAXIP1-AS2, EOLA2-DT, COMMD6, DCAF17, ZNF780A, IVNS1ABP, BGLAP, LINC01772, ZNF445, USP21, ASB16-AS1, GHRLOS, ST7, MITD1, HP1BP3,
SPIN2B, LTBP3, RBM23, ZNF732, ABCC10, SPOPL, ZNF737, PAPOLG, PHF19, WBP1, TRAPPC2, USP35, ZNF674, LYSMD1, ANKRD6, OGG1, BICRAL, ZC4H2, ZFAND1, PBX2, ZRSR2, RBCK1, ZNF529-AS1, CPQ, USP27X-DT,
DTX3, LINC01089, TMEM260, PNISR, TMEM216, ZNF169, MUTYH, RAB33B, ZFP82, ENTPD1, WWC3, RBM4, SRSF1, ZNF284, INTS6-AS1, TTC14, CIAPIN1, ADAMTS9-AS2, TVP23C, LINC02145, MRNIP, ZNF660, ZFP14, SPACA6, ZNF808,
PACERR, CD27-AS1, ZNF626, ZNF665, ZNF230, ZNF235, CEP44, ZNF691, LAT, DIPK2A, TAFAZZIN, RPS6KA6, PSMA6, ZNF320, ZNF701, EIF4G1, SPIN3, TRIM68, ZNF704, HDX, CASP12, ATMIN, ZNF397, ZNF417, GLT8D2,
NXNL2, VARS1, MRGPRF-AS1, ANKS3, NXPH3, ZNF678, INTS3, ZNF283, TSPAN2, MT-CO1, TSPAN31, AMT, RCCD1, CTPS2, TIA1, ZNF793, TRIP4, SLC75A1, PCID2, ZNF135, MTPAP, PRDM11, DMAC2L, EZH1, WAC,
WDR6, RXRB, GNRH1, TYW3, IGF1R, SUPT7L, TAS2R14, NINL, TBL3, ZNF790-AS1, ZBTB26, ZNF564, CPNE1, ZNF692, MAN2B2, POGZ, TSHZ3, PSMD2, PWWP2A, SMAD9, NKAPP1, KIAA1614-AS1, KCNQ1OT1, CA5BP1, NME3,
CDPF1, RGL2, CUX1, MIEF1, ZNF37BP, DEF8, INTS4, ZNF286A, GLIS2, TRANK1, THUMPD2, PABPC4L, ZNF580, SULT1A3, MZF1, ZNF776, SARM1, RSBN1L, PHF11, ZNF337, USP3-AS1, GASK1B-AS1, PLEKHA8, HAUS4, ZNF788P,
PRDM6, FAM219B, METTL24, GLIPR1, ZBTB4, TRIM5, LENG8-AS1, KCND1, RASSF3, ARHGEF25, MAML1, LRCH3, PSMB7, PCDHB9, TNFSF12, ITFG2, ZNF148, RBM6, MTMR8, CNOT3, ZNF836, ACP6, ZNF37A, WBP11, PHF21A
